Gene set: Shisa family
Organism: Homo sapiens
Source: Harmonizome dataset InterPro Predicted Protein Domain Annotations
Set type: protein domain
Association: protein-protein domain associations by sequence similarity to domain signatures
Measurement: association by computational motif search
Link: https://www.ebi.ac.uk/interpro/entry/IPR026910

Genes (9):
- SHISA2 (shisa family member 2)
- SHISA3 (shisa family member 3)
- SHISA4 (shisa family member 4)
- SHISA5 (shisa family member 5)
- SHISA6 (shisa family member 6)
- SHISA7 (shisa family member 7)
- SHISA8 (shisa family member 8)
- SHISA9 (shisa family member 9)
- SHISAL2B (shisa like 2B)
